iModulon: Sialic Acid iModulon
Species: Escherichia coli K-12 MG1655
Database: iModulonDB, dataset modulome
Regulator: Crp+NanR
Function: N-acetyl-neuraminic acid (or sialic acid) transport and metabolism
Category: Carbon Metabolism
Overlap with the known regulon: precision 73%, recall 100%
Method: independent component analysis of an RNA expression compendium
Expression variance explained: 0.16%

Member genes:
- dsdX (b2365): D-serine transporter [Inorganic ion transport and metabolism]
- yhcH (b3221): DUF386 domain-containing protein YhcH [Carbohydrate transport and metabolism]
- nanK (b3222): N-acetylmannosamine kinase [Nucleotide transport and metabolism]
- nanE (b3223): putative N-acetylmannosamine-6-phosphate epimerase [Carbohydrate transport and metabolism]
- nanT (b3224): N-acetylneuraminate:H(+) symporter [Amino acid transport and metabolism]
- nanA (b3225): N-acetylneuraminate lyase [Coenzyme transport and metabolism]
- yjhB (b4279): putative sialic acid transporter [Inorganic ion transport and metabolism]
- yjhC (b4280): KpLE2 phage-like element; putative oxidoreductase YjhC [Function unknown]
- nanS (b4309): N-acetyl-9-O-acetylneuraminate esterase [Function unknown]
- nanM (b4310): N-acetylneuraminate mutarotase [Cell wall/membrane/envelope biogenesis]
- nanC (b4311): N-acetylneuraminic acid outer membrane channel [Cell wall/membrane/envelope biogenesis]
